Disease: spastic ataxia 8
Species: Drosophila melanogaster
Database: Alliance of Genome Resources disease annotations
Description: A spastic ataxia that is characterized by onset of primarily motor dysfunction within the first year of life and that has material basis in homozygous mutation in the NKX6-2 gene on chromosome 8q21.
Identifier: DOID:0080252
Synonyms: NKX6-2-RELATED CONDITION; NKX6-2-RELATED DISORDERS; spastic ataxia 8, autosomal recessive, with hypomyelinating leukodystrophy; SPAX8
Parent terms: is a autosomal recessive disease; is a spastic ataxia; is a leukodystrophy
Evidence codes: IEA electronic annotation

Associated genes (1):
- HGTX (HGTX): implicated via orthology, IEA based on NKX6-2 (Hsa)
